# triazolam

Organism: Homo sapiens
Source: DSigDB
Evidence: approved drug, ChEMBL activity

Targets (8):
- KAT2B (lysine acetyltransferase 2B)
- PBRM1 (polybromo 1)
- BRD3 (bromodomain containing 3)
- BAZ2B (bromodomain adjacent to zinc finger domain 2B)
- BRDT (bromodomain testis associated)
- BRD4 (bromodomain containing 4)
- CREBBP (CREB binding lysine acetyltransferase)
- BRD2 (bromodomain containing 2)
